Disease: arteriovenous malformation
Species: Mus musculus
Database: Rat Genome Database disease ontology annotations
Description: A hemangioma that is characterized by a configuration of blood vessels that shunts arterial blood directly into veins by bypassing the capillary system.
Identifier: DOID:11294
Synonyms: arteriovenous hemangioma; arteriovenous malformations; cirsoid aneurysm; racemose aneurysm; racemose angioma; racemose hemangioma
Parent terms: is a hemangioma; is a Vascular Malformations
Child terms with annotated genes: multiple cutaneous and mucosal venous malformations (2); arteriovenous malformations of the brain (22); Microcephaly-Capillary Malformation Syndrome (1); Capillary Malformation-Arteriovenous Malformation (5); Arteriovenous Fistula (15); CLAPO Syndrome (1)
Evidence codes: IMP mutant phenotype; ISO sequence orthology

Genes annotated directly (23):
- Celsr1 (cadherin, EGF LAG seven-pass G-type receptor 1): ISO from ClinVar PMID:25741868
- Gnaq (guanine nucleotide binding protein, alpha q polypeptide): ISO from ClinVar PMID:23656586
- Ggcx (gamma-glutamyl carboxylase): ISO from ClinVar
- Rasa1 (RAS p21 protein activator 1): ISO from CTD PMID:14639529; ISO PMID:15917201; ISO from ClinVar PMID:39434542
- Map2k1 (mitogen-activated protein kinase kinase 1): ISO from ClinVar PMID:18632602
- Nfix (nuclear factor I/X): ISO from ClinVar PMID:25741868
- Tek (TEK receptor tyrosine kinase): susceptibility, ISO PMID:8980225
- Adgrv1 (adhesion G protein-coupled receptor V1): ISO from ClinVar PMID:25741868
- Ephb4 (Eph receptor B4): ISO from ClinVar PMID:25741868
- Map2 (microtubule-associated protein 2): ISO PMID:20873448
- Pik3ca (phosphatidylinositol-4,5-bisphosphate 3-kinase catalytic subunit alpha): ISO from ClinVar PMID:22209294
- Eng (endoglin): IMP PMID:24520391; ISO from ClinVar PMID:12673790 | susceptibility, ISO PMID:8728706
- Mmp9 (matrix metallopeptidase 9): ISO PMID:16720380
- Mir193a (microRNA 193a): ISO PMID:23051042
- Gli2 (GLI-Kruppel family member GLI2): ISO from ClinVar PMID:25741868
- Acvrl1 (activin A receptor, type II-like 1): IMP PMID:11062473
- Cacna1h (calcium channel, voltage-dependent, T type, alpha 1H subunit): ISO from ClinVar PMID:25741868
- Mir34a (microRNA 34a): ISO PMID:23051042
- Mir486 (microRNA 486): ISO PMID:23051042
- Glmn (glomulin, FKBP associated protein): ISO PMID:11845407
- Mir210 (microRNA 210): ISO PMID:23051042
- Mir10a (microRNA 10a): ISO PMID:23051042
- Mir214 (microRNA 214): ISO PMID:23051042

Further genes annotated to more specific terms (35):
Ace, Ackr1, Angpt2, Arrb1, Arrb2, Braf, Ccnh, Cdh2, Col1a1, Des, Egfr, Fgf2, Flt1, Gja4, Gna14, Il17rd, Il6, Kat6a, Kdr, Kras, Krit1, Lemd3, Map4k4, Mmp2, Nlrp3,
Nos3, Notch4, Pitpnm3, Prex2, Rbp4, Sars1, Stambp, Timp4, Vegfa, Zfyve16
